Organism: Homo sapiens
Source: Enrichr library PFOCR Pathways 2023
Set type: genes read from a pathway figure of a published paper
Resource: https://pfocr.wikipathways.org/

Genes (18):
- C1R (complement C1r)
- C1RA
- C1RB
- C1S (complement C1s)
- C1S1
- C1S2
- C2 (complement C2)
- C3 (complement C3)
- C4A (complement C4A (Chido/Rodgers blood group))
- C4B (complement C4B (Chido/Rodgers blood group))
- C5 (complement C5)
- C6 (complement C6)
- C7 (complement C7)
- C9 (complement C9)
- CRP (C-reactive protein)
- MASP2 (MBL associated serine protease 2)
- PLG (plasminogen)
- TCN1 (transcobalamin 1)

Gene list: PMC4224073 F1
Study: PMC4224073
